Organism: Xenopus tropicalis
Source: Gene Ontology annotations
Aspect: molecular function
Evidence codes: IBA biological aspect of ancestor; IEA electronic annotation

Genes annotated directly (1):
- kdr (kinase insert domain receptor): enables, IEA; IBA

Genes annotated directly: enables, IBA (8):
- csf1r
- fgfbp1
- fgfbp2
- fgfbp3
- flt3 (fms related tyrosine kinase 3)
- flt4 (fms related tyrosine kinase 4)
- kdrl (kinase insert domain receptor like)
- kit (KIT proto-oncogene receptor tyrosine kinase)

Further genes annotated to more specific terms (37):
- fibp
- il11ra (interleukin 11 receptor subunit alpha)
- egfr
- cntfr
- tgfbr2
- kazald1 (Kazal type serine peptidase inhibitor domain 1)
- fgfrl1
- igfbp4
- il2rb (interleukin 2 receptor subunit beta)
- fgfr3
- nradd (neurotrophin receptor associated death domain)
- nrp1 (neuropilin 1)
- igfbp5
- ntrk1 (neurotrophic receptor tyrosine kinase 1)
- pdgfra
- glg1 (golgi glycoprotein 1)
- igf2r
- fgfr4
- kl (klotho)
- wfikkn1 (WAP, follistatin/kazal, immunoglobulin, kunitz and netrin domain containing 1)
- wfikkn2 (WAP, follistatin/kazal, immunoglobulin, kunitz and netrin domain containing 2)
- igfbpl1
- ngfr
- LOC100485348 (boophilin-G2)
- igfbp2
- LOC101731600 (cysteine-rich motor neuron 1 protein)
- ntrk2 (neurotrophic receptor tyrosine kinase 2)
- ntrk3 (neurotrophic receptor tyrosine kinase 3)
- fgfr1
- fgfr2
- igfbp1
- tgfbr3
- ltbp4
- erbb3 (erb-b2 receptor tyrosine kinase 3)
- pdgfrb
- gpc1 (glypican 1)
- tgfbr2l

GO term: growth factor binding
Binding to a growth factor, proteins or polypeptides that stimulate a cell or organism to grow or proliferate.
Identifier: GO:0019838
Parent terms: is a protein binding
Child terms with annotated genes: insulin-like growth factor binding (8); fibroblast growth factor binding (9); interleukin-11 binding (2); interleukin-2 binding (1); vascular endothelial growth factor binding (1); neuregulin binding (1); neurotrophin binding (5); platelet-derived growth factor binding (2); epidermal growth factor binding (1); transforming growth factor beta binding (7)
